Gm16523
Mus musculus, miEAA, NPInter mature

microRNAs (13):
mmu-miR-369-3p, mmu-miR-33-5p, mmu-miR-154-5p, mmu-miR-582-5p, mmu-miR-376b-3p, mmu-miR-190a-5p, mmu-miR-5127, mmu-miR-182-5p, mmu-miR-452-3p, mmu-miR-181d-5p, mmu-miR-96-5p, mmu-miR-139-5p, mmu-miR-28a-5p
